# NICERGOLINE

Organism: Homo sapiens
Source: Probes & Drugs

Targets (20):
- ACHE (acetylcholinesterase (Yt blood group)): biochemical pActivity 6.16
- ADORA3 (adenosine A3 receptor): biochemical pActivity 4.65
- ADRA1A (adrenoceptor alpha 1A): antagonist; cellular pActivity 4.66
- ADRA2A (adrenoceptor alpha 2A): biochemical pActivity 7.37
- CHRM1 (cholinergic receptor muscarinic 1): cellular pActivity 5.73
- CHRM2 (cholinergic receptor muscarinic 2): biochemical pActivity 5.1
- DRD1 (dopamine receptor D1): biochemical pActivity 6.41
- DRD3 (dopamine receptor D3): biochemical pActivity 6.19
- HRH3 (histamine receptor H3): biochemical pActivity 5.1
- HTR1A (5-hydroxytryptamine receptor 1A): biochemical pActivity 8.52
- KCNH2 (potassium voltage-gated channel subfamily H member 2): biochemical pActivity 6.89
- KDM4E (lysine demethylase 4E): biochemical pActivity 4.35
- KMT2A (lysine methyltransferase 2A): biochemical pActivity 4.4
- MAPT (microtubule associated protein tau): biochemical pActivity 4.55
- MEN1 (menin 1): biochemical pActivity 4.4
- OPRM1 (opioid receptor mu 1): biochemical pActivity 5.62
- SLC6A2 (solute carrier family 6 member 2): biochemical pActivity 4.96
- SLC6A3 (solute carrier family 6 member 3): biochemical pActivity 4.95
- SLC6A4 (solute carrier family 6 member 4): biochemical pActivity 5.14
- TBXA2R (thromboxane A2 receptor): cellular pActivity 5.12
